GO term: deacetylase activity
Species: Danio rerio
Database: Gene Ontology annotations
Description: Catalysis of the hydrolysis of an acetyl group from a substrate molecule.
Identifier: GO:0019213
Parent terms: is a deacylase activity
Child terms with annotated genes: N-acetylglucosaminylphosphatidylinositol deacetylase activity (1); N-acetylglucosamine-6-phosphate deacetylase activity (1); protein lysine deacetylase activity (19); acetylputrescine deacetylase activity (1); acetylspermidine deacetylase activity (1); O-acetyl-ADP-ribose deacetylase activity (2)
Aspect: molecular function
Evidence codes: IBA biological aspect of ancestor; IDA direct assay; IEA electronic annotation

Genes annotated directly (7):
- hdac10 (histone deacetylase 10): enables, IDA (has input acetylspermidine) PMID:28516954; IDA (has input spermidine) PMID:28516954; IDA (has input polyamine macromolecule) PMID:28516954; IBA
- ndst2b (N-deacetylase/N-sulfotransferase (heparan glucosaminyl) 2b): enables, IEA
- ndst1a (N-deacetylase/N-sulfotransferase (heparan glucosaminyl) 1a): enables, IBA; IEA
- ndst2a (N-deacetylase/N-sulfotransferase (heparan glucosaminyl) 2a): enables, IBA; IEA
- ydjc (YdjC chitooligosaccharide deacetylase homolog): enables, IBA
- ndst3 (N-deacetylase/N-sulfotransferase (heparan glucosaminyl) 3): enables, IEA
- ndst1b (N-deacetylase/N-sulfotransferase (heparan glucosaminyl) 1b): enables, IBA; IEA

Further genes annotated to more specific terms (23):
- adprs (ADP-ribosylserine hydrolase)
- amdhd2 (amidohydrolase domain containing 2)
- cited1 (Cbp/p300 interacting transactivator with ED-rich tail 1)
- hdac1 (histone deacetylase 1)
- hdac11 (histone deacetylase 11)
- hdac12 (histone deacetylase 12)
- hdac3 (histone deacetylase 3)
- hdac4 (histone deacetylase 4)
- hdac5 (histone deacetylase 5)
- hdac7a (histone deacetylase 7a)
- hdac7b (histone deacetylase 7b)
- hdac8 (histone deacetylase 8)
- hdac9b (histone deacetylase 9b)
- kdm1a (lysine demethylase 1a)
- macrod1 (mono-ADP ribosylhydrolase 1)
- pigl (phosphatidylinositol glycan anchor biosynthesis, class L)
- si:dkey-103i16.6 (si:dkey-103i16.6)
- sirt1 (sirtuin 1)
- sirt2 (sirtuin 2 (silent mating type information regulation 2, homolog) 2 (S. cerevisiae))
- sirt3 (sirtuin 3)
- sirt5 (sirtuin 5)
- sirt7 (sirtuin 7)
- smyd4 (SET and MYND domain containing 4)
